# MME-related autosomal dominant Charcot Marie Tooth disease type 2 ORPHA:497757

Organism: Homo sapiens
Source: Enrichr library Orphanet Augmented 2021
Set type: genes associated with a disease
Resource: http://www.orphadata.org/

Genes (101):
AC010878, ACSL1, ADAMTS1, ADAMTS5, ADAMTSL4, ADGRE3, ADM, ALPL, ANGPT1, ANPEP, ANTXR2, AQP9, ARHGAP24, ARHGAP6, BCL6, BMX, BNC2, BST1, BTNL8, C1RL, CALD1, CALHM5, CASP5, CCDC71L, CD177,
CD248, CD302, CEACAM3, CLMP, CMTM2, COL6A2, COL6A3, CPA3, CPED1, CPQ, CRISPLD2, CSF2RBP1, CSNK1A1L, CTSK, CXCR1, CXCR2, DAB2, DEFA1, DSE, DYSF, ERGIC1, FAP, FBLN2, FBXL5, FCGR3B,
FLT1P1, FOLR3, FPR1, GASK1B, HGF, HLX, IFIT1B, IGF2R, IL13RA1, IL1R1, IRAG1, ITGA5, ITGB3, KCNJ15, KIF13A, LTBP2, LTF, MEDAG, MGAM, MME, MMP8, MTCO3P5, MYLK, NAMPT, NUMB,
OR10AA1P, PICALM, PLAC9, PPP1R3B, PTGFR, RASSF3, RCN3, RNF144B, SECTM1, SLC25A37, SLFN5, SNX18, SPARC, SPATA20P1, SPON2, STEAP4, TAGLN, TAS2R40, TEK, TGFBI, TLR4, TMEM252, TNFAIP6, TNFRSF10C, TSHZ3,
WIPI1
